# regulation of intestinal lipid absorption

Organism: Sus scrofa
Source: Gene Ontology annotations
Aspect: biological process
Evidence codes: IEA electronic annotation

Any process that modulates the frequency, rate or extent of intestinal lipid absorption.

Genes annotated directly (1):
- ENPP7 (ectonucleotide pyrophosphatase/phosphodiesterase 7): involved in, IEA

Further genes annotated to more specific terms (4):
SOAT2, CYP8B1, ABCG5, LPCAT3

Identifier: GO:1904729
Parent terms: is a regulation of intestinal absorption
Regulates: regulates intestinal lipid absorption
Child terms with annotated genes: regulation of intestinal cholesterol absorption (5); negative regulation of intestinal lipid absorption (1); positive regulation of intestinal lipid absorption (4)
